# GOMF_UBIQUITIN_LIGASE_COMPLEX_SCAFFOLD_ACTIVITY

Organism: Homo sapiens
Source: MSigDB 2026.2.Hs, GO molecular function

ubiquitin ligase complex scaffold activity

Members (10):
- CUL1 (cullin 1)
- CUL2 (cullin 2)
- CUL3 (cullin 3)
- CUL4A (cullin 4A)
- CUL4B (cullin 4B)
- CUL5 (cullin 5)
- CUL7 (cullin 7)
- CUL9 (cullin 9)
- DDB1 (damage specific DNA binding protein 1)
- SKP1 (S-phase kinase associated protein 1)

Exact source: GO:0160072
